# TFAP2C (transcription factor AP-2 gamma) (part 9 of 9)

Organism: Homo sapiens
Source: GTRD 20.06
Method: at least one ChIP-seq meta-cluster of the factor in the promoter, -1000 to +100 bp from the transcription start site

Bound genes, continued:
AL445493.3, ENSG00000151611, ENSG00000229167, CYP26B1, FST, ENSG00000254308, MIR4736, MYDGF, AP1M2, PTOV1-AS1, AC068385.1, CRPPA, PLEKHM1P1, BFSP1, NXPH4, TBC1D13, COX10, MIR4269, LINC02669, AADACP1, GLUD2, LINC02870, RNU7-66P, AC010654.1, AC010163.1,
BRAT1, GNB5, CDC26, CDC50A, PTPRS, B3GNT8, SRP72P2, NCMAP, ENSG00000236153, ENSG00000255641, EGFLAM-AS1, PLCG1-AS1, VWC2L, SNHG19, C17orf100, TNFRSF13C, ENSG00000218596, IER3IP1, ASCL1, CYP2U1, LOC400036, NME1, CASR, UBTD2, CDC42SE2,
BPTF, JPT1, LDLRAD1, TNFRSF14, TBC1D3P2, ENSG00000258253, PRKCE, MRPS21, BCLAF1, AC010547.2, SCCPDH, AL031848.1, H2BC14, ZNF767P, CIBAR2, KDM8, ABR, PDGFC, SLC71A2, AC018511.2, TRIM69, HOXA2, MGC12916, USP47, DNAJB4,
ENSG00000259164, ENSG00000259577, PRH1-PRR4, TBC1D3P5, PHLDB3, LUC7L2, EMC8, DSE, CD37, C11orf71, CENPF, MRGBP, ECI1, RIDA, RCC2, TNFRSF6B, GMDS, ST8SIA6-AS1, SBDSP1, PRDM1, SEPSECS, SLC37A4, F7, NCOA7, SLC25A22,
RNU6-7, KMT2A, RWDD2A, DHFR, IFRD2, ZNF300, JOSD1, ANKRD9, CA13, TEX26-AS2, TREX1, CDADC1, TM6SF1, ENSG00000177337, RUSC1, TUT1, AC020891.1, SLIT2, MORC4, TNNC2, MYOF, PIGO-AS1, ENSG00000260152, MIR6823, UBE2K,
PMEL, PSAT1, PKNOX2, HOTAIR, MAEA, IL5RA, SLC25A46, GPR176, FOXM1, ENSG00000279865, ENSG00000283142, ANXA2, TUBGCP4, EP400P1, SNX15, APCDD1L, S100A11, SURF6, RUVBL1, CEACAM7, NMNAT2, FLJ13224, COX7C, HCP5, TMEM35B,
AC073050.1, PRR14L, XAB2, ENSG00000258581, MBTD1, ENSG00000064489, ETV5, DGLUCY, CDH20, RAB38, CAP2, SPG11, ZNF665, AC084082.1, MYH11, SUN1, SAXO6, PRRC2A, AC087388.1, LINC02817, UBXN4, ENSG00000267322, ZNF497, NUMBL, LOC100422106,
AC022367.1, LINC02323, PRTFDC1, ENSG00000226803, ENSG00000280987, ENSG00000279713, NUP62, GMEB1, ENSG00000253468, EMSY, KILH, PINLYP, ZNF597, MIR425, SREK1, STON1-GTF2A1L, ENSG00000216753, CFAP92, KMT5C, NUDT18, LINC01777, ORMDL3, PTER, UFSP1, RAB40C,
NFE2L3, SPEF1, ZNF511-PRAP1, ENSG00000267751, SHKBP1, RAMAC, IFT172, TMOD2, AL031123.2, PIGU, CENPBD1P, NOC3L, ENSG00000238045, PPP1R14D, TP53I13, ENSG00000279007, CBX6, PPP1R27, ENSG00000279971, AL035425.2, LNX2, GTF3C2-AS2, SH3PXD2A-AS1, ROR1, AC142086.1,
E2F4, AC025754.1, AC068483.1, ENSG00000279368, MIR4520-2, NEPRO-AS1, KCNMA1, SCARNA9, KLKB1, PNRC1, MC5R, C3orf49, PLTP, NAA60, AL358779.1, RSPH1-DT, RTP5, LRRC4C, C8orf34-AS1, CC2D2B, AVEN, TMEM266, STAU2, SLC7A5, TFAP2E,
PDXDC1, DHRS3, TMEM67, ENSG00000280040, BTG3-AS1, CDK5RAP3P1, ZNF696, TRPT1, DENND2C, NPHS1, MIR7973-1, BRDT, INO80, AC022509.3, REEP6, TRPC3, PPP6R2, AC009093.2, ENSG00000260443, SUCLA2, FAM9B, ENSG00000256717, TDRD10, YARS2, CNOT11,
OAF, EIPR1, ENSG00000278922, ZNF594-DT, ENSG00000258741, AC105390.1, KIAA0232, HSF2BP, ENSG00000278144, AC009107.1, CNEP1R1, RAI2, ENSG00000260031, LOC101928525, ENSG00000260081, ENSG00000272989, CCDC136, ENSG00000250343, NHERF2, AC012506.3, MAD2L1, C5orf24, ZNF211, FZD1, CLDN7,
DDX49, SMAD7, MIR5696, CXCL13, SNX2P2, LINC00632, MCM3AP-AS1, ECHS1, KIAA2013, ENSG00000238262, SYT1, MRPL32, SOCS3-DT, ZCCHC10, ENSG00000283515, ADSS2, TRAPPC2, UBE2I, EVA1CP1, PWWP3A, PIGH, ENSG00000279605, ENSG00000259564, ENSG00000255507, ARHGEF1,
ZNF730, CYB5R1, PROSER2-AS1, DAB1, LOC101928708, BRME1, USP19, ETV6, PDZPH1P, GAS1RR, NRSN2-AS1, LURAP1, ENSG00000282897, RNU6-1175P, S100A8, RAPSN, NOSIP, AL391497.1, ENSG00000260742, AL662844.3, DNAJA2, CHID1, CORO1A, CCNB1, UBE2Q1-AS1,
TRAF2, DENR, VPS11, IFT25, HAAO, STAT3, DOC2A, SLC60A1, FAM110A, NUDT1, ENSG00000248846, AC022146.2, LINC02271, LAIR1, AL355803.1, ENSG00000245059, LINC02722, SNORD115-36, SYCN, HDHD2, TRIM11, CLPP, ATP2B1-AS1, THNSL1, ENSG00000283331,
LINC01563, FAM47E-STBD1, ACTE1P, PREB, GAS6-DT, DPY19L2P4, KIF13B, RBM12B-DT, VXN, MRPL14, FAM20A, SNTN, NR1H3, SAMD4B, NSD2, NFE2L1, HDGFL2, SQOR, HMGN1P31, MED24, DLGAP1, CRYL1, ENSG00000269403, CDKL1, DHRS2,
ENSG00000279993, ATP6AP1-DT, PPP1R3E, AC109479.3, CLIP2, SLC41A1, SLC31A1, DDX60L, B4GALT2, ENSG00000229782, LINC00937, TSPAN13, RPF2, NFATC4, TAGAP-AS1, SLC44A2, FIGN, ENSG00000233723, U2AF2, NEIL2, EI24, PPP1R35-AS1, AC114730.1, NEDD1, GCHFR,
CAB39L, MYCBPAP, CELSR1, LNCTAM34A, AC099066.1, ENSG00000281039, HDHD3, ZNF560, PPP3CB, PHKB, ARPC5, ENSG00000228481, NQO1-DT, ONECUT2, ENSG00000241721, SLC26A2, ENSG00000243300, USP27X-DT, ESYT2, ZFP36L1, ARL2BPP6, AL445471.2, S100B, ARNT2, HPF1,
TRIM16L, RHBDD3, RETREG2, IWS1, GPR199P, STEAP2-AS1, JMJD1C, H4C2, AC104640.1, LYPD1, TMEM184C, SREK1IP1, PPP4R3B, PYY2, MED26, CABIN1, ENSG00000280311, PCSK5, UBN1, CEP78, SLC4A2, COX7B2, TUBA1B, ENSG00000253563, EEF1DP6,
GEMIN5, WDR55, EFHC1, SYNGR3, XYLT1, ENSG00000253798, MUL1, PSMG3, IKBKE, OR2T4, ENSG00000204860, HSD17B7P2, ENSG00000251508, NEK8, C1orf56, EEF1A1P34, DPY19L2P1, FDXACB1, KRCC1, TMEM129, ENSG00000279609, RAB11FIP5, ABCB1, PGRMC1, ENSG00000257582,
MITD1, BMP2K-DT, LOC124903615, ENSG00000256407, RPS21, LOC124905119, EFNB2, POGLUT1, B4GALNT1, RPS7P12, GNA15-DT, PALB2, AC010997.2, AP001208.1, PFKFB1, VPS13A-AS1, ADGB, TSPAN14, HNRNPH2, TMEM53, APEX2, LRRC2, ENSG00000229550, ZNF232-AS1, KRT223P,
LINC-PINT, ENSG00000267125, C8orf34, RSPO3, CYP3A51P, BLNK, NDUFA10, SMBD1P, ENSG00000237864, RN7SL653P, POU2F3-AS1, RNU6-563P, CLTC, AC084876.1, ENSG00000275146, MTUS1-DT, ATP5PB, RNU6-813P, AC112907.1, ANKRD36C, CASTOR3P, HHATL, ZNF566-AS1, MED15, RN7SKP126,
CLMP, ZBTB41, STOX1, ASH1L, ENSG00000272523, SCML1, RLF, PGP, KLF6, VSX2, AP005120.1, RNF138P2, DHX16, SEZ6L, LUADT1, ENDOG, ZNF581, LAMA5, PSMC1, AP001178.3, CD81, SSR4, AC005920.1, NMRK1, IRX4-DT,
AC145285.6, HSPD1P12, RNU7-65P, APBA1, GPR55, PCOLCE2, LINC01451, AP006621.4, VPS13C, TNK2, LIAT1, ITGA3, CPLANE2, PSORS1C1, RAB39A, KPNB1-DT, HLA-DMA, ANKRD40, AC005786.2, CGGBP1, PIM1, BSN-DT, COL5A1, ACAP1, RNU6-777P,
AP003500.1, METTL25B, SIGLEC6, ENSG00000231799, TXNIP, SLC22A15, C17orf67, AL359880.1, ZNF85, ENSG00000253912, ZNF526, LRRC46, CHST2, PHF20, EXT2, MFAP2, ENSG00000280073, ENSG00000236636, ENSG00000273677, COG6, PARD6G, C1GALT1C1, CLDND2, PLAAT3, DLEU2,
KIF18B, DECR2, ZNF574, WDR31, AC010729.2, DENND6A, METTL13, CD44, GPRIN2, KCNIP2, MSTO1, PRR15, CYP4F22, MIR187, SPAG17, VIPAS39, PALD1, NEK1, STAC, ENSG00000260328, LRP6, NEDD8-MDP1, MAP3K2-DT, LINC01767, ENSG00000235491,
MACROH2A1, FBXL16, ENSG00000226074, RPL7AP26, TMEM209, ENSG00000236519, ENSG00000273804, FCRLA, ACTR6, CD44-DT, DNMT3B, AL353771.1, ENSG00000266527, RAG2, ADGRD1, ENSG00000279901, ARRDC3-AS1, MICALL1, LOC124900316, OSER1, AC074099.1, FNDC3B, PPM1D, DHTKD1, VLDLR,
NCKAP5L, HRH1, CCNF, DPH2, S100A4, C2, FABP7, ENSG00000276087, ENSG00000235510, LOC107986453, INVS, ENSG00000259380, THAP12, AC093459.1, PGF, PPME1, ANO9, AC025539.1, ANKFN1, USP30, ID2-AS1, ELK4, PLAAT5, WDR77, BGLAP,
PTPRM, ENSG00000253536, ELMOD3, ENSG00000231113, NLGN4X, DCAF5, AP005271.1, LINC00609, ITGA4, AC009495.3, COMMD5, PPP3CC, DCBLD2, IL1B, AC079384.1, CYTH3, AP003064.1, MRGPRF, PATL2, LPAR2, RNU1-132P, ANKRD33BP1, ZNF426, GMPPA, RAB33B,
GDF15, EIF3G, DNAJB2, KLHL38, OTUB1, AC084262.1, CAMKMT, RPL35A, AL353593.1, NELFCD, CCL26, MFN1, SCNN1D, AC112907.3, ENSG00000260018, FOXRED1, AL590666.3, ENSG00000203321, DUSP22, IFI30, IL6ST-DT, ENSG00000279791, EPRS1, SLC4A1, MASTL,
ADM2, CEBPB-AS1, PIGK, GPR3, JCADP1, CAMKK1, RSPO1, MST1R, FER, ADAD2-AS1, ISY1-RAB43, UVSSA, FAM234B, ATP6V0A1, U47924.2, BMP8A, RPLP0P2, REEP3, ISM2, ENSG00000239405, KIAA1328, CDKN2B, SHISA4, ENSG00000279071, PROZ,
ASRGL1, SP6, METTL18, LINC00474, EMID1, TUBD1, ENSG00000231909, BCL9, VPS28, FHAD1, WDFY3, ENSG00000159712, FAM111A-DT, MIR4470, EGFR, ENSG00000219619, SPATA1, PLEKHA8P1, LOC101928253, PLEKHH2, ENSG00000246877, ENSG00000280050, IL1R1, MUS81, CNOT1,
TMA16, OAS3, COQ4, ZCCHC7, AC024575.1, PRDM8, GRM7, SLC9A1, KLHDC7A, MYL2, FBXO41, CWF19L2, ENSG00000224040, TNKS, AMN1, INS-IGF2, LINC02579, ZNF507, CFAP36, SPINK2, RNU5E-1, ELAPOR1, HNRNPU, ENSG00000224886, ABHD11,
TNIP2, SPATS1, AC104777.1, VWA2, CHMP4A, SCN9A, SLC44A1, PARD3B, LINC01115, CASTOR1, LINC01404, HOMER1, AC018761.2, MAP4K5, SEMA4B, LINC01743, GAL, OSBPL10, ZSCAN2, ENSG00000239238, LDHB, MAN2A1, NDUFA9, BLTP1, RN7SL49P,
ENSG00000225931, GTF3C5, MNAT1, RPS7, GNG10, NOL4L-AS1, HSPE1-MOB4, TJP1, ENSG00000253698, ENSG00000232240, CLDN11, APOBEC3A, RAPGEF4-AS1, ENSG00000258120, AP2B1, COIL, PGM2, MXRA5, RABGGTB, LINC02541, RHPN1-AS1, IRF2, EPHA1, GRPR, LOC124902108,
SPATA6, TRPV4, RPL7AP83, LOC124909376, C1orf35, TMEM267, GSK3A, ENSG00000225336, MAGEA12, MRPL19, ENSG00000278934, QNG1, COX6A1, ENSG00000230373, ENSG00000254943, ZNF585A, SCGB1A1, MRI1, NPM2, STXBP3, ENSG00000234261, SCAI, ACOT6, SYTL2, ENSG00000243993,
AC006449.6, SYNJ2, PDAP1, AC087393.2, PSMB3, MATCAP1, LINC01227, P3H2-AS1, CTPS1, EBF1, RNA5SP119, ADRA1D, SNX29, SNAP29, FKBP9P1, MIR4672, HTRA4, SIVA1, LOC124900414, HAS2, PAXIP1-DT, HEXD, TMC5, ENSG00000257767, C2orf76,
SPATA13, SUCLG2-DT, TBP, ACP3, AC090398.1, MRM3, ST8SIA5-DT, ENSG00000254554, CYP51A1, NAV2-AS4, ENSG00000267986, TRMT13, CIMIP2C, CHMP1A, RNA5SP456, AL109811.4, HGS, TRIM31, PSMD10, MIR3679, NOSTRIN, ANKRD16, ENSG00000279781, CEP57, BAG5,
LINC01159, AL358781.1, OR10AE3P, ANP32B, ANXA7, ENSG00000131885, MIR4487, TOE1, RMP64, ENSG00000278039, HPS6, VEPH1, AC068790.4, CBLL1, ENSG00000232624, ENSG00000267120, MIR625, DVL2, LNCBRM, AC110769.2, SLC38A11, TMEM212, ENSG00000228485, NME6, ENSG00000257680,
WDR7, ENSG00000232044, ZNF337-AS1, LINC03015, AC011389.2, AC004241.4, MLXIP, RNU6-873P, DNER, AC005523.1, R3HDM4, KIAA0319, PDGFA, ADA2, SNAPIN, TES, CCNL1, PSD2, MRTFA, DNTTIP2, PTGER2, LOC107984643, INSIG2, GK5, MIR4328,
ENSG00000262660, CDKN1B, MIR1293, PIP4K2C, ENSG00000244560, A2ML1, LRRC8B, MPI, ENO1, TTPAL, ABTB1, SLIRP-OT1, LY6E, GMCL1, ENSG00000253553, EEF1D, ENSG00000269139, CUEDC2, HSCB, RIN2, VBP1, ENSG00000249650, SH3D19, IGSF3, TPGS1,
CETN3-AS1, FNBP4, SYNE4, CDCA2, TCTA, HJURP, PLEKHD1, VPS53, MIR1302-5, ABHD14B, BCL7A, WNT5B, RASGEF1B, AC012507.3, SNAPC3, SLC39A14, GBF1, CEP76, RNU1-38P, MRPL12, FBXL17, SIRT1, ENSG00000163156, EXOC4, CLIC3,
RIMS4, MIR6754, MT-ND4L, CISD3, RPL12P25, ULBP3, NPTXR, LINC00846, ENSG00000279764, ACTL6A, TRAF5, ZNF567, NDUFAB1, AC084030.1, CCDC38, UBA5, ENSG00000256044, ESCO1, PPCDC, LOC105371062, AL450267.1, ZNF606-AS1, MCRS1, USPL1, C1D,
PUDP, KCNAB1, MZT1, KCNA2, ACSM3, PAF1, BPI, LOC105369911, RBM10, C1GALT1, ENSG00000248222, ENSG00000234571, ZBTB24, GJA5, TCHP, ZBTB10, MRRF, TUFT1, ENSG00000226767, ENSG00000249249, LINC00879, LINC01989, NDUFV1, CACNA1G-AS1, ITGB3BP,
HSPA1B, SATB1, C16orf95, CC2D2A, AL121757.2, ENSG00000251182, AL078587.1, P2RX6, NIPBL, ATP6V1FP1, PRKD3, TRIT1, ENSG00000146521, GNAI1, ENSG00000253660, SPOCK2, MTRES1, ACP2, HMX3, RNU7-124P, PSMB9, CHST11, MTRF1, MRPS18C, ENSG00000235438,
GRK3-AS1, ELOVL4, U91328.2, AC011509.2, LDLRAD2, FRK, GAS1, DIS3, RMDN1, JARID2, ARCN1, NPY, C1orf216, MPV17L2, ENSG00000213148, PLPP2, EEF1A1P45, ENSG00000269921, AARS2, RAD54L, TOMM20, COLGALT2, ARHGAP32, POLRMT, FAM181A-AS1,
CNST, ENSG00000224535, MAST3, ADAMTSL4, AC068196.1, PRIMPOL, BIRC7, TCTN2, AL353803.2, AC006058.3, LOC100289230, MKRN1, DCXR, CARMIL1, TEX10, AP000350.6, AC009118.1, ENSG00000225978, PPP2R5D, SHTN1, AC078777.1, AC011840.3, GPALPP1, RPL39L, BNIP3L,
TMEM33, PPEF1-AS1, MAFA, ACYP1, GNAO1, MYO5A, IRAG1, ENSG00000226340, CKAP5, CLASP2, HLA-J, ENSG00000224647, CPEB1, ZDHHC19, RBMX2P1, FLG-AS1, AC027682.6, SLC67A1-AS, PDCD2L, SLC45A3, CXXC5, ATRAID, SERTAD1, SLC2A1-DT, PPIH,
CCDC33-AS1, ENSG00000260281, ZNF462, MYOCD, NOTCH2P1, KATNBL1, SBF1, GOLGA8A, SKA1, AOC1, ZBTB22, AL121988.1, ATP5ME, WASF3, JAG1, USF3, OGFOD2, SNORD42A, MIR5707, STAG3, NDUFB3, OLFML3, MIR6080, SLC20A2, AC022188.1,
ENSG00000253445, LINC03099, RHCE, SCUBE3, AC007249.1, AC009133.4, LINC01273, CFLAR, IZUMO1R, OVOL1, MYSM1, CRISPLD2, WNT9B, AC008063.2, AC007493.2, PLEKHA8, APPL2, RPL4, SHC1, SV2B, MAGI2, ALG11, DBR1, RRM1, ESAM,
TBC1D25, LZTS3, SPTLC2, AP000769.2, REEP1, ENSG00000203761, MELTF-AS1, AC027290.1, CNOT6, KLF3, CEP250, TMEM229B, ENSG00000229539, IL10RB, C2orf72, ATP5MF-PTCD1, PRPF38A, FAM227A, ENSG00000241788, TFG, RGL2, CAPZB, COMMD9, DDX3X, ZNF112,
NPNT, ENSG00000270982, SGO2, AP002478.2, NUDCD3, C10orf120, AC020978.4, COXFA4L2, KIFC2, AC023983.1, ENOPH1, LOC392555, DGAT2, AL049836.2, FAM178B, UNC93A, KIF14, ADAM9, PPP1R16A, AC025437.3, GFRA2, AL122023.1, PEX39, THOC7-AS1, MIR3154,
TSPAN16, NKX3-2, ZDHHC22, EML3, CFAP97, RBL1, ARHGAP21, AHNAK, IGDCC3, AL137009.1, AC006435.3, SCN1A, CYP1B1-AS1, RUNX2, UPP2, NUP133, NADSYN1, GULP1, ROPN1B, KLHDC8B, CD247, FAR2-AS1, AL133299.1, TCERG1L, UBP1,
MIR5680, ENSG00000224987, DTX3L, PLSCR3, AP000944.1, SULT2B1, AC025857.2, SETD1B, MLC1, PTGR3, IGFBP4, CDC42EP4, AL161785.3, SETMAR, S100A10, MYEF2, ENSG00000262099, MORN2, ENSG00000250762, ABCC12, PART1, ENSG00000270344, SLC7A4, ENSG00000276530, DANCR,
AC114803.1, CTBP1-DT, AC012615.4, MLH3, AC009271.1, ADM5, RNF223, ENSG00000248803, PUF60, YAF2, PSKH2, LOC101927661, UTP25, ARID4B, CASP9, BCAM, FBXL8, DYNLL1, HEXIM2, PPP2R2A, ENSG00000231170, MIR6738, LINC00954, ALPI, C6orf132,
CST4, ENSG00000233516, IBTK, ENSG00000214455, ENSG00000271596, KANSL1-AS1, ENSG00000258215, TMT1A, GAREM2, GGCTP1, ENSG00000279908, TMPPE, CCNH, CTSE, B4GALNT4, GMEB2, CDH2, ENSG00000226355, ENSG00000235347, ENSG00000234076, DCAF1, ZNF714, TEX2, LOC101927018, EFNA1,
NUMA1, ADRA2C, TRAF3IP2, YBX3, APP, FBXL7, LINC01775, SETD6, PRDX3, DGKH, MIXL1, CCDC28A-AS1, ENSG00000276923, CCNI, Z99943.1, VHL, KCNC4, ENSG00000260714, AC092634.4, ANKHD1-EIF4EBP3, ENSG00000213411, SERINC4, TMEM40, UBE3B, ENSG00000259068,
RAE1, CXCR1, ZNF395, VPS26B, LPCAT4, ENSG00000272346, PAPOLG, VPS50, ENSG00000272269, RNU6-919P, AL121772.3, PRKCH, SNRNP70, RP1, PRSS30P, GAPVD1, TTC13, ERCC6L2-AS1, PRSS36, EIF4A3, PHACTR3-AS1, ZNF638, BRD9, ENSG00000196295, AC025287.2,
ENSG00000232633, PON2, MEIOC, PEX10, CDC123, LINC01152, OXSM, ALOX12B, SCPEP1, ZNF750, MTFR2, IL17RE, NMB, ENSG00000274836, CPSF6, MAPDA, ENSG00000259115, CAPRIN1, FAM237A, RIMS3, ENSG00000242147, ENSG00000279119, PTPRH, DDR2, PANK2,
SEMA6B, ENSG00000279827, TUBB8P3, MIR193BHG, CGB2, PPIAP10, PKN2, ADRB1, ENSG00000279629, RPS13, GRHL2, RRP1, ENSG00000230079, C4orf46, ENSG00000260493, CNTF, ERI3, ZKSCAN2-DT, AC122138.1, B4GAT1-DT, MED13L, CASP2, AL049874.3, RC3H2, ZNF385B,
TBX3-AS1, ENSG00000269516, NTAN1, MIR199B, MIR454, AL450344.3, AC092675.1, EGR3, LRRC31, CDR2L, LYPLA2, CD99P1, ZDHHC8BP, TMEM237, TOP1, KIF17, NEUID, ZDHHC17, CIAPIN1, PIGBOS1, RFWD3, ELP1, RN7SKP152, PKHD1L1, RAP2CP1,
TMEM161A, AL133396.2, ARL4D, AC005597.1, AC124067.1, VPS16, NR1I2, SMARCA4, AC027449.1, PSMA1, ABCB9, SPIB, PIAS2, GPD2, ENSG00000250644, MROH5, SYTL4, ENSG00000223965, AC064799.2, LINC02762, GFM1, CCN3, TRCG1P, TRAIP, TET2,
IGHJ5, CDC37, HADHB, ENSG00000241462, PRSS53, FCN2, ARL6IP4, TMCO4, HSDL2, GAPDHP22, DISP3, FAM117B, COL18A1, STEAP4, EIF3J, RPL36AL, CXXC4, TMEM272, ENSG00000232983, TTC9-DT, COA3, AP003119.1, PRKG1, AGPAT3, HM13-AS1,
AP1G2, ENSG00000283270, LINC00612, ARHGAP45, FAM86KP, SCRIB, TMTC2, AC011731.1, MRPL57, LOC105376713, ENSG00000260899, RTL9, ENSG00000251537, RN7SKP241, ENSG00000145391, ATP11C, ANKK1, RBP4, ENSG00000279428, ZNF324, BIRC5, BST1, ENSG00000152926, ZNF142, ZNF385A,
BCAS4, HIF3A, CAPG, PIBF1, SPATA46, CRYBB2P1, GJD4, TIAL1, TAX1BP1, DGAT2L6, AC009093.6, NHERF1, IER5L, RNF157-AS1, TPM3, RN7SKP122, PRKAB1-AS1, PTPN3, CYB5R5, RN7SKP253, TBC1D2, LOC101927702, MRPS30, ISL1-DT, ENSG00000235663,
LNC-RHL1, BRINP3, MORN3, THBS3-AS1, ATF7IP, RUNX1T1, ARAP3, F8, NUDT2, MYOD1, RPL5P33, LGALS3, GTF2E2, ACAN, TCF7L1, AC006357.1, CYSTM1, ALG1L1P, AC087500.2, AC027031.2, IRX4, SYCP3, AP003068.1, ENSG00000242992, ZNF75A,
ENSG00000232857, ENSG00000234595, PRNP, ENTR1, C16orf95-DT, GNAI2, ANKMY2, BCKDK, AC026471.4, ENSG00000269549, AKAP9, TGFBR1, LINC00908, HHIPL2, LRP1, SEPTIN5, TTC28, DPY19L1, RANGAP1, DDC-AS1, IRX5, AC110285.6, KIAA1586, LCORL, RPS19,
LOC105369728, IGHJ3P, UNK, AC025370.1, ENSG00000179342, DNAJC22, ENSG00000278966, POFUT4, PRR16, ENSG00000235214, SPMIP8, AFF2, AC027277.2, CTSL, CERK, DPM1, SLC12A3, MSH2, DCPH1, EAPP, CD55, SUCLG1, VEZF1, EVI2A, IKBKG,
POU3F1, CDC37L1-DT, LRRC7, CCNK, C12orf75, SERTAD3, ZYG11A, WWC3, SHISA7, LINC02240, TARID, RN7SL636P, EDAR, SCO2, MIR5699, CFAP53, RPH3AL-AS1, GLCCI1, AL031666.3, WDR19, CERS6, PPP1R9A, SLC7A6OS, GEMIN2, ENSG00000271581,
AL390294.1, TRDD3, RSPH1, AC012313.7, AIF1L, RPUSD4, GABARAPL2, DUSP23, HDHD5, UACA, AC011481.1, TVP23C, PRKRIP1, NAXD-AS1, SLC13A5, LOC124900375, EP300-AS1, PLEKHG4B, ENSG00000004866, Z93930.2, RFESD, LINC02209, CACNA2D4, KLHL4, ENSG00000254279,
GALNT6, ENSG00000267609, TRD-AS1, ENSG00000271880, ENSG00000277108, NOTO, NCOR2, AC008438.2, PHLDA2, AC074050.2, MRPL44, NR2C2AP, NCR3LG1, STXBP5L, GRID2IP, AP2A2, AK1, ENSG00000268575, ZNF440, LIFR, ZNF747, CYP20A1, KRTAP12-2, C8orf88, ELL3,
GRAMD4, ITM2B, MIR574, PAEP, ERMN, ENSG00000272734, FUT3, SLC35B3, GPX2, SLC25A3, CCDC183, CDK5R2, CARNS1, OTUD7A, AC099684.3, SMNDC1, RAB37, ACTN1, WNT4, ADI1, MEF2C-AS2, GH1, DEMA1, WARS2, METTL6,
NCBP2AS2, C1orf167, KDM2A, RNA5SP408, GLIS3, TMEM191B, HCRTR1, ARV1, SLC25A40, ANKRD42-DT, FBN1-DT, TMEM60, AC004825.2, SS18, ENSG00000239556, AC087276.2, RAB4A, OTX2, BX539320.1, NCF4-AS1, RNF32, DET1, SNAPC2, DOCK2, TREML1,
AL031595.2, NTRK2, ENSG00000232722, LINC02709, CDHR1, ELMOD2, CPLX2, GNG5, PPCS, ZNF668, METTL21A, GTF2H3, NUF2, AC026495.1, DYRK2, LOC105372558, ANAPC15, ENSG00000250350, SP4, SPPL3, PEX5L, ENSG00000271849, CAMK4, RALGPS2, ADAMTS17,
SOX5, SLCO4A1-AS1, NUDC, ENSG00000205018, PROCR, UPK3B, ADRA2A, PYGB, DENND5B, MTMR3, CSTF3, MAP3K21, ENSG00000270673, S100A13, FAM107A, LIF-AS2, CT62, AC093732.2, ENSG00000230899, CHAC1, TMEM191A, AC010271.2, PASK, SPATC1L, SMG1,
ENSG00000255093, MIR4435-2, MRPL42P6, AL355001.2, GAL3ST1, FRMPD2, SPAG5, ENSG00000261711, ENSG00000280186, AL138895.1, BAG6, PRPSAP2, ENSG00000229593, ENSG00000279434, AGAP1, ENSG00000227775, ENSG00000223714, QPCTL, MYLIP, SBF2, TMEM170A, CHST13, PRP4K, HPCAL1, LOC400627,
PTPN4, FAM241A, MIR548S, COL4A3, CDON, AC002368.1, ENSG00000267530, FAM222A-AS1, ARL14EP, NEK5, AC008734.2, UBE2I-AS1, RN7SL688P, AC010205.1, USE1, TBX1, HCN1, RBBP9, AC092117.1, VPS13D, CHML, OTOR, HNRNPC, AC025576.2, RNF212,
LOC100533631, ST3GAL6, AEN, DDIT4-AS1, IDH2, PPTC7, AL353708.1, ENSG00000156273, ZNF248, ENSG00000257531, LINC03019, LEPR, FBH1, IFT122, C8orf44, AL161756.1, ARMC9, RNF175, CR2, DENND1B, ENSG00000230201, AC012462.2, LOC124904048, AL138918.1, ENSG00000282381,
IQGAP1, C1QTNF1, AC010327.5, ICAM5, AC011450.1, RNA5SP414, COPS2, MR1, FAM120C, MIS12, FAM174A, ACAT1, DAXX, AC018761.3, AIMP1, MRPS31P5, ZFAND4, RPS8, PCIF1, LILRB3, SNORD15B, SYPL2, ENSG00000268858, Z97192.3, EEF1DP5,
ENSG00000197182, CSGALNACT1, NKIRAS1, EPC1, RPS18P3, LGALS8, ZACN, PRND, RNF7, USP21, AC051619.4, LINC00885, CRYZL2P-SEC16B, PRKG2-AS1, RPL23P8, HSPB8-AS1, GPR146, DNASE1L3, HLX, ENSG00000228404, HS3ST1, LINC02343, ENSG00000262691, RASSF1, ENSG00000263585,
ZZEF1, MTARC1, AC027045.2, MYBPHL, MEAF6, AC017053.1, ARF3, NFKBIA, AP004609.1, EXD1, LONP1, UCP2, ATP6V0D1-DT, RNU4-77P, ENSG00000279719, PMS2P4, TMEM250, STX18, EPB41L1, AL356289.1, ZNF419, MYO5C, ENSG00000248693, MYL3, PRSS16,
POU4F3, KLF14, AC022784.3, ZNF766, HRK, ZNF678, PCCB, LOC124903852, ENSG00000274397, ENSG00000179967, TBX20, ANKRD39, MYBL1, PCYT1B, TTLL8, FBXO48, FUT8, LOXL1, ARL8A, QPRT, NFATC2IP, SLC34A2, ANKRD20A18P, SH3YL1, PHC2,
SPTLC1, NFKB2, RPL18, AC129492.2, NR4A2, AC009831.1, DLGAP4, LSM8, LCDR, SERP1, LINC00240, SMPDL3B, ENSG00000242162, MMS19, AP000282.1, LCMT2, TRAP1, ENSG00000246898, ENSG00000267048, AC093152.1, PGS1, SUGT1P3, CEACAM16-AS1, TFB1M, BCL7B,
TAPT1-AS1, ENSG00000271002, CAPN12, WHRN, RNY1, ENSG00000272822, AC078828.1, ENSG00000254140, AL359232.1, LOC101927993, ENSG00000267239, AC005703.4, RSPH3, LCA5L, SLC5A5, SLC66A1, LBHD1, ENSG00000223791, POGK, ENSG00000282278, ZNF34, NDUFB6, IMMP1L, SBK1, HK3,
IFI35, ENSG00000178636, ENSG00000259319, AC009303.3, AL691403.2, IDUA, LOC100533667, ENSG00000240875, SPTY2D1, FBXO47, AL359711.2, HNRNPUL1, CSNK1G3, SPHK1, NCBP2L, AC015802.5, LY75-CD302, CENPX, LINC03033, STXBP5-AS1, ENSG00000268173, TRMT2A, DARS1, RHBDD2, GUF1,
ABCD2, LOC101928008, MLPH, TLCD2, ZNF133, SCYL1, DCTN4, ZNF8-DT, DDX19A-DT, ENSG00000274127, TENT4A, ENTPD2, PDE11A, SLC25A37, AC051619.8, AC016700.3, ABHD8, AL592114.3, ZSWIM2, PANX1, AL390778.2, RNA5SP419, ATP12A, PSMB4, STEEP1,
THAP9, MUC17, PSMA3, PHGR1, MRPL2, ENSG00000269646, H2BC15, S1PR3, COG2, ZC3H14, MIR4676, CCDC88C-DT, RAB5A, PTPN6, DUSP8, GJB5, PRKCG, AC087289.2, AC098828.2, LINC00629, SYN2, VPS9D1, CCDC90B, LNX1-AS2, LPIN1,
ENSG00000236480, NAPB, GCFC2, RTN4RL2, PFN2, RNF19A, TLCD4, IFT27, ENSG00000213999, DUOXA1, SELENON, COPB2, ENSG00000227179, GLCE, JAKMIP1-DT, TMEM130, CCDC138, RNA5SP206, ENSG00000237363, FBXO5, PRPF18, EPHB4, TMCC2, RTF1, AC097372.1,
S100A16, ENSG00000259562, EIF2AK2, RNF40, TUSC3, FBXO34-AS1, LINC00606, KLHL12, RAB6A, RN7SKP1, ERG28, AKR1B1, ACSL3, RPL36A-HNRNPH2, NDUFB10, RAB3GAP1, ENSG00000197943, C2CD2L, TCP11, PNRC1-DT, AGAP2, ENSG00000259717, C9orf47, CDKL2, DMC1,
POLR1H, HEXIM2-AS2, SAMTOR, BCL2L2, AC073263.2, ATP6V0C, KCTD21-AS1, SPOCK3, ZFYVE28, AL139237.1, FAM174A-DT, ENSG00000159239, OPN3, AL590867.1, DERA, AL133297.1, LCIIAR, ENSG00000278863, ENSG00000272693, ARHGEF2-AS2, TMOD1, RASA4, ORMDL2, ENSG00000261002, MPHOSPH8,
AL136304.1, ANG, LINC02617, GPN1, TSPAN17, ENSG00000214727, SARS2, VSIR, ENSG00000237705, BTG1, GSN, ARHGAP31, DNHD1, P2RY2, APMAP, ENSG00000277013, GCGR, PRAC1, RGN, AL592494.2, EXTL1, SEPTIN4-AS1, NIBAN3, ENSG00000186704, DUS1L,
WAC, LPCAT3, ARG2, MAP2K6, TOMM40L, AC002511.1, CLDN14-AS1, ARF4, MIR657, AC104564.2, CERKL, MARCHF2, ARHGAP44-AS1, PIK3C2A, ENSG00000273484, MIR326, REL, ENSG00000279992, ZKSCAN5, NKX2-2, DPEP1, NLRC5, ADGRG2, TRAC, GPANK1,
SFT2D3, LINC01780, MIR4488, RARS2, GM2A, CAPRIN2, H2AC25, AF213884.3, MAMDC2-AS1, ARHGAP35, MAPK1IP1L, SLC25A5, ANKRD13C, LINC02753, PDCD2, SELENOP, PLA2G12A, BOC, TKFC, PAWRP1, NDUFA11, RNU4-32P, MYO1D, TRIB1, FLRT2-AS1,
AL138885.2, LOC100131496, CXorf58, ENSG00000229492, PSTPIP2, MIR6515, AC011396.1, LAGE3, SOCS2-AS1, WWOX, ATP6V1D, CILK1, ENSG00000272053, ENSG00000221990, STAT2, CGREF1, SAMD11, ENSG00000243193, LIG3, SLC33A1, EXOC6B, LRRC75A, ALKBH7, ENSG00000229582, TOMM5,
MIR4522, SLC11A2, POU6F2, MAP4K3-DT, PSMD8, ENSG00000233996, ASGR1, ENSG00000253266, TSC22D4, KIF3C, NAP1L1, CCNJL, LOC105370791, MPLKIP, ENSG00000222438, ZSCAN26, IHH, ZNF688, RN7SL555P, JUNB, ANKS6, AKNAD1, LOC105375303, MYL6B, AC008736.2,
SERPINE1, EEF1A2, TXLNA, ECT2, ENSG00000214369, PDP1, TP73, FAM86C2P, YIPF3, AC068418.1, AC006483.2, ARHGDIB, NOP10, ENSG00000258692, ECHDC2, XBP1, MUC6, ENSG00000221961, ASF1B, DENND4B, GINM1, NHS, PDZRN3, RELN, HCST,
GRTP1, MSRB1, USP54, ARL2BP, TAFA5, NAMPT-AS1, CYP4Z2P, OSBPL1A, ENSG00000283659, RNU6-928P, GPRC5C, PDGFRB, TALDO1, AHSA1, AC005586.2, NBR1, SRSF6, NEURL1, GPR62, RNU1-75P, PABPN1, MAPK7, ECE2, PAK6-AS1, ENSG00000276673,
H2AC11, KCNH1, NCOA1, CSAG1, RAB18, ENSG00000171570, RALY, FMR1-AS1, ENSG00000228141, ENSG00000223508, PTCD1, CDH3, AL008718.2, C5orf22, LOC101929408, PDPK1, PGCKA1, ENSG00000277466, PLEKHA2, ENSG00000237054, PRIMA1, TGFB1, PYURF, ADGRF3, DCAF13,
TMC8, AP000879.2, ENSG00000237557, ADAMTS1, ZNF700, LYSMD2, FMO9P, PRUNE1, EEF1A1P25, RNA5SP207, AC005540.1, RABEPK, FXYD6, HTRA2, CNPY1, QRSL1, AL133268.3, PRAME-AS, MIR106AHG, LAMC3, CRYGEP, NANOS3, PEX16, MYT1, CLPX,
PARP4, SELENOW, ENSG00000258615, DCLRE1A, ENSG00000271474, SPRTN, ENSG00000281348, CKLF-CMTM1, CPLX3, CKMT2-AS1, CADM4, GSTCD, ATP1B1, CHADL, EBLN3P, SLC16A12, HSF1, CNIH3
